ZNF837 (zinc finger protein 837)
Homo sapiens, ChEA3 tissue library, innate immunity

Content: genes co-expressed with the factor in samples of this tissue

Co-expressed genes (300):
NELFB, TMEM203, NUDT18, CENPB, ZFYVE19, STUB1, GNB2, MBD3, ARPC4, KIAA2013, CCNQ, TMEM250, TPRG1L, TPRN, PTGES2, RPUSD1, RALY, CCDC61, KLHL22, PGP, ZNF205, WIPI2, GUK1, SSNA1, TWF2,
RABL6, CAPNS1, ALDH16A1, FASTK, PRADC1, PCP2, BAX, DOK1, ESRRA, RFXANK, TMUB1, B3GAT3, ENKD1, AP2S1, LGALS1, CPTP, SLC66A2, RNPEPL1, EMC10, BRMS1, TMEM129, C8orf58, TUSC2, GPAA1, NME3,
LAGE3, ARL6IP4, CYBA, TPGS1, TLE5, PPP6R2, CD2BP2, LMAN2, BCAT2, CHPF2, AGPAT2, CLTB, EIF3G, SPSB2, CH507-9B2.3, SHARPIN, S100A6, ENDOG, ABHD17A, PWWP2B, GLI4, TEDC1, CFAP410, ANAPC2, ZNF446,
TMEM102, MRPL41, AURKAIP1, CORO1B, DRAP1, SURF1, C8orf82, TMEM259, ATRIP, SF3B5, ZNF768, SERF2, BCL7C, ISOC2, TRAPPC12, LYPLA2, EDF1, CCDC85B, JTB, RBM42, STK32C, MVD, SLC52A2, TMEM265, PPP4C,
NAGPA, TP53I13, CD151, ZNF524, VAMP8, NAA10, RNF166, CDC34, DGCR6L, MXD4, ITPA, ECI1, SUMO3, NDUFV1, BBLN, NDUFS3, SLC27A4, CISD3, TARBP2, HDAC10, GPX1, FNDC10, POLR2E, PKN1, ARF5,
ACADS, CFL1, DUS1L, VPS18, RPS6KB2, MRPL12, GIPC1, ARHGAP4, ADCK2, CTDNEP1, OAZ1, TCF25, FBXL15, MAP2K2, FBXW4, VKORC1, CST3, BRICD5, SART1, SLC38A10, COX6B1, PARVB, LAMTOR2, SERPINB6, GPX4,
INO80E, BAD, ARFGAP1, TAF6L, TFPT, COX8A, PIGQ, FUT7, WDR81, XAB2, LRFN4, IPO13, ANTKMT, SIRT6, USP20, PRSS36, UBA52, DPP7, NDUFA11, PTPA, MZT2B, ADCK5, SLX9, GET3, GAS2L1,
BRI3, NDUFA13, PHPT1, ZFPM1, PPCDC, NFKBIL1, PFN1, ARPC1B, NENF, NDUFB11, RHOT2, ZFAND2B, MYDGF, TMED9, ATG4D, TRAPPC1, IGFLR1, DUSP23, MRPL38, NOSIP, ASPSCR1, EML3, COMTD1, SLC66A1, ITPK1,
TST, ZBTB48, LMF2, RING1, SLC25A11, PGLS, PLCB3, SNF8, PPP1R12C, SLC5A10, COPE, MPDU1, JOSD2, ELOB, MAP3K11, PHETA1, ZNF775, PUSL1, PDXK, TMEM141, FKBP8, ZDHHC12, DNLZ, CLTA, PQBP1,
MRPL20, NDUFB7, PPP1R7, B4GALT7, PGAP6, RANGAP1, ATP6V0E1, PIN1, FITM1, DDX54, NSMCE1, FBXL6, SIL1, CCM2, PSMG3, RAB1B, DGAT1, KLF16, INTS1, STXBP2, POLR2L, FLYWCH2, EMC3, E4F1, DGKQ,
OXLD1, UQCR11, REEP4, ENTR1, SWI5, BORCS6, TSC22D4, CTSZ, C16orf86, IRF3, CTBP1, HPS1, ACTR1A, COX7C, FAM234A, CDIPT, UBL5, CHCHD1, SSBP4, LRRC14, HDAC11, GNPTG, GFER, DEXI, CAMK1,
KLHDC3, SLC39A3, MRPL34, ORAI1, SCAND1, SLC8B1, MRPL28, RP11-178C3.1, LRRC45, TAX1BP3, HPS6, FBXW5, MICOS13, DAGLB, NDUFA8, DEF8, GADD45GIP1, PCYT2, C1orf50, ATP5F1D, PHF23, RASSF7, MEPCE, ZNF428, GTPBP6
